GO term: COP9 signalosome assembly
Species: Canis lupus familiaris
Database: Gene Ontology annotations
Description: The aggregation, arrangement and bonding together of a set of components to form a COP9 signalosome.
Identifier: GO:0010387
Parent terms: is a protein-containing complex assembly
Aspect: biological process
Evidence codes: IEA electronic annotation

Genes annotated directly: involved in, IEA (5):
- A0A8I3S3T7
- COPS7A (COP9 signalosome subunit 7A)
- COPS7B (COP9 signalosome subunit 7B)
- COPS8 (COP9 signalosome subunit 8)
- WNT3A (Wnt family member 3A)
